# microfibril

Organism: Bos taurus
Source: Gene Ontology annotations
Aspect: cellular component
Evidence codes: IBA biological aspect of ancestor; IDA direct assay; IEA electronic annotation

Extracellular matrix components occurring independently or along with elastin. Thought to have force-bearing functions in tendon. In addition to fibrillins, microfibrils may contain microfibrillar-Associated Proteins (MFAPs): MFAP1, MFAP2 (also known as MAGP-1), MFAP3, MFAP4, and MFAP5 (also known as MAGP-2).

Genes annotated directly (4):
- FBN1 (fibrillin 1): located in, IDA (part of nuchal ligament; part of elastic fiber) PMID:8120105; IEA
- LTBP2 (latent transforming growth factor beta binding protein 2): located in, IDA PMID:8524260; IEA
- MFAP2 (microfibril associated protein 2): is active in, IBA
- MFAP5 (microfibril associated protein 5): is active in, IBA | located in, IDA PMID:15131124

Genes annotated directly: located in, IEA (14):
- LAMA1 (laminin subunit alpha 1)
- LTBP3 (latent transforming growth factor beta binding protein 3)
- FBN3 (fibrillin 3)
- EMILIN2 (elastin microfibril interfacer 2)
- HSPG2 (heparan sulfate proteoglycan 2)
- COL6A2 (collagen type VI alpha 2 chain)
- FBN2 (fibrillin 2)
- MFAP1 (microfibril associated protein 1)
- COL6A1 (collagen type VI alpha 1 chain)
- THSD4 (thrombospondin type 1 domain containing 4)
- FBLN2 (fibulin 2)
- LTBP1 (latent transforming growth factor beta binding protein 1)
- TGFBI (transforming growth factor beta induced)
- COL16A1 (collagen type XVI alpha 1 chain)

Identifier: GO:0001527
Synonyms: extended fibrils
Parent terms: is a supramolecular fiber; part of elastic fiber
